# hsa-miR-3187-5p

Organism: Homo sapiens
Source: Harmonizome dataset TargetScan Predicted Conserved microRNA Targets
Set type: microRNA
Association: target gene-microRNA associations predicted using conserved miRNA seed sequences
Measurement: association by computational motif search

Genes (347):
GDNF, TFB1M, TRIM9, TRMT13, TFAP2A, AGBL4, ARRDC3, SEC14L1, AHI1, FERRY3, TRIM16, ARIH1, IPO9, EML5, RYBP, MRM3, HOXA13, TSG101, TYW3, SLC10A3, ZNF322, ITSN1, ATP8A1, FAM163A, FOXP1,
PGAP2, SRPRA, UQCR10, REM1, SEC63, TCF12, MIER3, KCNK2, GRIP2, RLIM, HSF5, TMEM79, RHBDL3, ASXL1, M6PR, TCAP, MARCKSL1, CASC3, SLC6A4, RTL8B, PPP1R16B, CHL1, PPP3CB, SRRM1, USH1G,
DPYSL2, PBX1, CNN1, KIF9, AKT2, KIAA1671, NCALD, EID1, ZC3H10, LRRC41, NAGS, LRRTM3, ADCY2, NRP1, LYPLA2, SCNN1A, SUV39H1, DCHS1, SLC38A3, NPLOC4, SLC30A6, BAK1, VPS36, MARK2, COL5A1,
CYP26B1, DMTN, TSR2, GALNT17, CELF1, BRAP, KCTD3, WTAP, CCL22, SYT9, ANKRD52, IGFN1, NUP43, ISM2, NFYA, PLEKHM1, GLUL, TCHP, LZTR1, BRD4, STAC3, PHF21A, SEMA3G, SNHG28, CSNK1G3,
CHML, NUDCD3, BTRC, KPNA6, SNCA, SPTLC3, PODXL, GPR68, WDR37, ACTR5, XYLT1, TRIM62, BCL2L2, BCORL1, PAF1, FBXO41, LHX8, GLG1, NLGN2, SYNPO, CAPN7, PTGFRN, ARF3, HMGB3, ACVR2A,
CDS2, PIM2, CHD9, NOL3, MEOX1, SEMA4B, PLPBP, PEAK1, APBB2, PPM1A, ELF4, RIMS3, YEATS2, MAPK1IP1L, TRIM10, KATNB1, GUCY1A2, LMAN2, KLF12, SETBP1, SEPTIN3, RAB11FIP5, SHROOM4, EGR3, RHOH,
INO80E, DUOX1, C2orf68, CACNA1I, ATXN7L3B, FBXL19, MICOS10, GNAT1, SV2A, MAP2K4, ARID4A, PTOV1, CSMD2, MGME1, PPME1, ZDHHC18, CSDC2, CELF6, NUAK1, IKZF2, VCPIP1, CCR2, SRSF3, NOTCH2, LHX6,
TRIM44, DTX1, AHCYL2, GRIN1, TSPAN18, PIK3R1, ABAT, LETMD1, DACT3, HNRNPA2B1, RALGAPA2, TSHZ2, MDGA1, STN1, CLASP1, EEFSEC, CSRNP1, POLDIP2, ASPNAT, CALM3, DNAJC5G, ERGIC1, IGFBP4, OXSR1, NIPSNAP1,
TLN2, USP54, LCNL1, DIS3L2, ATP6V0D1, ADARB2, CCDC102A, CISD3, CCDC69, CD83, CNIH2, FGD3, FAM53C, KLLN, SDC3, PRMT2, FZD9, BAIAP2L2, ZBTB7B, MPP2, ADO, NALF2, RBFOX2, MCTS1, FBXL20,
ELP5, TNFRSF1B, JADE2, TBC1D13, SS18L1, JUN, STK4, CPLX2, NR5A1, CCBE1, ITGA5, PRR14L, WIPF2, ACVR1B, SHANK3, BMPR2, CBFA2T2, FZD7, TNRC6B, CAMK2N2, POLR2F, PPIL6, WWC1, TBX15, OTULIN,
CA5B, RAB11FIP3, ZNRF1, CD248, PTEN, CDH24, STK16, AAK1, PTPN14, VAMP2, ZHX3, RUNX3, TMPPE, SRF, FFAR3, TCF7L1, NOS1, KIF21B, ELFN2, CNNM1, SOCS7, ATXN7L3, SMARCD1, KCNQ3, ST3GAL3,
ATP1B2, CACNB3, STX1B, FGF14, HEG1, ABHD2, RAB11FIP4, NDRG4, MYO1D, DDA1, SLC26A9, OSBPL7, ZDHHC3, ZNF76, SLC24A2, SENP5, RC3H1, THRB, GRK2, GNA12, IGF2BP1, ST7L, DCBLD2, SBNO1, ATG4B,
FOXN3, ERF, SP1, MMP19, ZER1, CD84, GZF1, RFX1, BMP8B, HEYL, FAIM2, TMUB1, ADAT2, LHFPL4, SLC17A5, EBF4, WDTC1, SLC23A2, PDE4D, VPS39, TEAD1, MAP3K3, ZMAT3, PEG3, PLEKHM3,
EFNB1, TRABD2B, HIC2, ATOH8, ARHGAP19, STRN, FAM120C, PCDH11Y, PCDH11X, DLG2, N4BP3, RAB22A, ATP2B2, ANKS6, CNP, FBXO33, SNX27, GSK3B, HIF1AN, TTBK1, RNF157, SH3PXD2B

Link: http://www.targetscan.org/cgi-bin/targetscan/vert_70/targetscan.cgi?mirg=hsa-miR-3187-5p
